Organism: Mus musculus
Source: Mouse Genome Informatics, Mammalian Phenotype annotations of single-gene genotypes

Genes whose perturbation gives this phenotype (19):
- Themis (thymocyte selection associated): Themis<tm1Gasc>/Themis<tm1Gasc> PMID:19597499
- Fas (Fas cell surface death receptor): Fas<lpr>/Fas<lpr>
- Ikzf1 (IKAROS family zinc finger 1): Ikzf1<tm1Kge>/Ikzf1<+> PMID:7585946
- Twist2 (twist basic helix-loop-helix transcription factor 2): Twist2<tm1(cre)Dor>/Twist2<tm1(cre)Dor> PMID:12553906
- Runx1 (runt related transcription factor 1): Runx1<tm3(Runx3)Toku>/Runx1<tm3(Runx3)Toku> PMID:15713794
- Zfp36 (zinc finger protein 36): Zfp36<tm1Pjb>/Zfp36<tm1Pjb> PMID:8630730
- Lrrc8a (leucine rich repeat containing 8A VRAC subunit A): Lrrc8a<tm1.1Geha>/Lrrc8a<tm1.1Geha> PMID:24752297
- Ltbr (lymphotoxin B receptor): Ltbr<tm1Mmat>/Ltbr<tm1Mmat> PMID:21441458
- Rassf5 (Ras association (RalGDS/AF-6) domain family member 5): Rassf5<tm1Kina>/Rassf5<tm1Kina> PMID:15361866
- Lrfn2 (leucine rich repeat and fibronectin type III domain containing 2): Lrfn2<Tg(CD2-Myb/en)5Kmw>/Lrfn2<Tg(CD2-Myb/en)5Kmw> PMID:7926766
- Jak3 (Janus kinase 3): Jak3<tm1Tks>/Jak3<tm1Tks> PMID:8777722
- Lta (lymphotoxin A): Lta<tm1Dch>/Lta<tm1Dch> PMID:21441458
- Atcay (ATCAY kinesin light chain interacting caytaxin): Atcay<ji>/Atcay<ji>
- Map3k14 (mitogen-activated protein kinase kinase kinase 14): Map3k14<aly>/Map3k14<aly> PMID:14764671
- Jag2 (jagged 2): Jag2<tm1Grid>/Jag2<tm1Grid> PMID:9531541
- Bcl11b (B cell leukemia/lymphoma 11B): Bcl11b<tm1Jpk>/Bcl11b<tm1Jpk> PMID:12717433
- Aire (autoimmune regulator): Aire<tm1.1Doi>/Aire<tm1.1Doi> PMID:12376594; Aire<tm1Ptsn>/Aire<tm1Ptsn> PMID:19265170
- Coxfa4l3 (cytochrome c oxidase associated subunit FA4L3): AA467197<em1Nyam>/AA467197<em1Nyam> PMID:38296961
- Hivep2 (human immunodeficiency virus type I enhancer binding protein 2): Hivep2<tm1Sis>/Hivep2<tm1Sis> PMID:11668343

Further genes annotated to more specific terms (15):
- Cacybp (calcyclin binding protein)
- Ccl21a (C-C motif chemokine ligand 21 (serine))
- Ccr7 (C-C motif chemokine receptor 7)
- Cd247 (CD247 antigen)
- Csf1 (colony stimulating factor 1 (macrophage))
- Dnajc11 (DnaJ heat shock protein family (Hsp40) member C11)
- Foxn1 (forkhead box N1)
- Itpkb (inositol 1,4,5-trisphosphate 3-kinase B)
- Pip (prolactin induced protein)
- Rag2 (recombination activating gene 2)
- Relb (Relb proto-oncogene, NFKB subunit)
- Sgpl1 (sphingosine phosphate lyase 1)
- Tcra (T cell receptor alpha chain)
- Tespa1 (thymocyte expressed, positive selection associated 1)
- Tnfsf11 (tumor necrosis factor (ligand) superfamily, member 11)

Phenotype: abnormal thymus medulla morphology
any structural anomaly of the inner area of thymus lobules
Identifier: MP:0002375
Parent terms: is a abnormal thymus lobule morphology
Child terms with annotated genes: abnormal Hassall's corpuscle morphology (3); thymus medulla atrophy (1); absent thymus medulla (4); small thymus medulla (10); enlarged thymus medulla (3)
